Hypopharyngeal cancer
Homo sapiens, Enrichr library Rare Diseases AutoRIF ARCHS4 Predictions

Set type: genes associated with a disease
Resource: https://amp.pharm.mssm.edu/geneshot/

Genes (200):
ABCC1, ABCD1, ACP2, ACTN1, ACTN4, AKT1, AKT1S1, AMPD3, ANAPC2, ANO6, ANPEP, ANXA11, AP5Z1, APH1A, ARAP1, ARHGEF11, ARHGEF2, ATP13A3, B4GALT5, BCL3, C1QC, CANT1, CAPG, CAPN1, CAPNS1,
CAPZB, CD40, CD68, CEBPB, CERS2, CHMP4B, CHPF2, CLCN7, CLPTM1, CREG1, CTDSP1, CTSA, CTSB, CTSD, CTSZ, CYFIP1, DLST, DNM2, DRAM1, EHBP1L1, EHD1, EHD4, EIF4G1, ELF4, ELL,
EMILIN2, ESRRA, FAM120A, FCGRT, FLII, FLVCR2, FOSL2, FURIN, GAA, GAK, GANAB, GNB2, GNS, GPR84, GRAMD1A, GRINA, GRN, H6PD, HDLBP, HELZ2, HEXB, ICAM1, IER3, IFNGR2, IGF2R,
IL13RA1, IL1RN, INF2, IRAK2, ISY1-RAB43, KHNYN, KIAA2013, LAMP1, LASP1, LILRB4, LMNA, LRP10, LRRC59, MAN2B1, MAP2K3, MAPKAPK2, METRNL, MGAT1, MGAT4B, MMP14, MMP19, MOB3C, MOGS, MSC, MVP,
MYH9, MYO1C, MYO1E, MYO9B, NAGLU, NDST1, NECTIN2, NFKB1, NFKB2, NFKBIE, NIBAN2, NINJ1, NOP9, NUCB1, OGFR, OSGIN1, P4HB, PACSIN2, PFKFB3, PHRF1, PI4K2B, PIM3, PLAUR, PLCB3, PLEKHM2,
PLEKHO2, PLXNB2, PNPLA6, PPARD, PPIF, PSAP, PTPN1, PXDC1, RAB20, RAB35, RAB5C, RAB7B, RAPGEF1, RELB, RHOC, RIPK1, RNF19B, RNH1, RRBP1, RXRA, S100A11, SBNO2, SDF4, SEC61A1, SEPTIN9,
SIGLEC1, SLC15A3, SLC16A3, SLC38A10, SLC39A7, SLC4A2, SNX9, SOCS3, SPHK1, SPSB1, SQOR, SQSTM1, SRC, SRXN1, STEAP3, SUPT6H, SURF4, SZRD1, TBC1D2, TBC1D2B, TFE3, TGOLN2, TICAM1, TJP2, TLN1,
TMBIM1, TMEM127, TMEM63B, TNFAIP2, TNFRSF14, TNFRSF1A, TNIP1, TNS3, TOM1, TPCN1, TPD52L2, TRAF1, TRIM25, TRIP10, TSPAN4, TYMP, UBE2Z, UNC93B1, UPF1, USP12, VASP, WDR1, WDR81, ZC3H12A, ZDHHC5
